Transcription factor: PRDM6 (PR/SET domain 6)
Species: Homo sapiens
Database: ChEA3 tissue library, other lower GI
Content: genes co-expressed with the factor in samples of this tissue

Co-expressed genes (300):
ECM2 PCDHB15 ZNF781 PCDHB5 ZSCAN23 PRTFDC1 TMEM218 CBX1 ADAMTS19 PLA2G7 ARL14EP NUDT10 CDO1 EDNRA RFXAP PCDHB4 KCTD8 USP13 NAP1L1 CDADC1 PMS1 ZNF727 ZNF214 ACSS3 NLGN1
MICU3 RUNX1T1 PURG WDR35 FUT9 ZNF680 SPATA7 MOXD1 SIKE1 EXOG ANKRD29 RGR TTC3P1 NIPSNAP3B SLFN12 ZNF682 GOPC FGFR1OP2 ZNF676 PCDHB10 TEX30 CDC37L1 NAP1L3 PCDHB14 KRR1
ACSBG2 NAALAD2 TAS2R20 PCDHB12 RAB28 RIC8B EPHA5 SYCP2 VWC2 NOC3L RORB AACSP1 NLGN4X KIAA1586 MAK16 GLRB IGF1 EIF3EP1 ZNF354A RAB6C OSBPL1A U2SURP EID3 SYNCRIP BEND6
KCNIP4 EFCAB7 NUDCD1 BNIP3P26 STARD3NL MSANTD2 PCDHB3 RP5-966M1.7 HEMK2 FGF10 TAF1A DZIP1 ZFYVE16 NOXRED1 P2RY14 GXYLT2 ZBED8 GLIPR1L1 ZFAND1 RP11-522B15.6 KRABD5 DUS4L SMC6 DTWD1 ZNF670
CIBAR1 PPM1L WASF1 ZNF195 NFYB SPDYA LMO4 FASTKD2 BIVM SMARCA1 POGLUT1 PIK3R1 RNF146 TICAM2 C10orf88 LPAR6 DHX36 AC007000.10 TSSK4 FOXD4L5 ZFP69B RP13-210D15.8 TCF12 IFT81 DAAM1
CYYR1 SMIM10 KBTBD6 RP11-29O13.1 CTC-493P15.2 RP11-678L1.1 ZNF354C PPIL4 ZBTB26 VBP1 AC008914.1 SPIN3 JRKL CATSPERE MTND4P26 PDE6C ATRX TTC33 PHF6 ABITRAM C18orf54 RPE RP11-686D22.3 ZNF300 PCDHB18P
RP4-800G7.3 TRA2B TDRD6 PABPC4L RP3-468K18.6 ZNF239 ZNF181 CBR4 NHS SYT1 FANCL EFNA5 DOK6 CATSPERT TRIM60P18 RP11-192M23.1 AC013461.1 RP11-573M3.3 ATXN1 SPATA2P1 EBF1 FAM162B RP11-611L7.2 DPY19L2P1 ZNF84
RP11-724O16.1 ABCD2 TCEAL7 TAS2R14 TIGD7 PRKD3 MMP16 TRNT1 HDAC2 PABIR1 PARPBP CDH12P2 CEP85L CTD-2623N2.3 TRUB1 VN1R83P BORA RP1-290F12.3 PPWD1 RGS22 ABCA11P C11orf58 NECAB1 WDR5B ZNF287
ZNF569 CENPH ALKBH8 KCNA2 RFX3 MORF4L1 CCDC82 GABPB1 DSCC1 RP11-474D14.2 ZNF433 SGPP1 RP11-210N13.1 KLHDC1 NR2C1 AC004004.2 SAMD3 QKI ATG4C RNF138 CCDC117 INTS13 HSF2 ZNF726 GORAB
POLR3F ZNF730 CLCN4 DPY19L2 UBE2Q2 AR CEP83 TMEM167A ZNF92 DDX6 APLF SFPQ RP11-382D8.3 SUMO1 SYCP2L MEX3B ASB4 EEF1AKMT2 RAB6C-AS1 ZNF10 RP11-562I5.2 IFT80 GSPT2 MZT1 BBS7
BAG4 RP11-673E1.3 LRFN5 SLC39A10 MYBL1 ZNF878 TAF7L LDB2 CCNJ C5orf24 RP11-258C19.4 OSTCP1 AL596220.1 PP2D1 AGGF1P3 GSTA4 SAXO6 USP44 MTND5P28 RPS3AP53 LRRC3B BNIP3P39 BRMS1L DCD RP11-526D8.11
CBLN4 ZBTB6 POLR2KP1 RP11-562I5.1 MBIP ZDHHC15 APH1B PAK3 MBLAC2 RP11-397J20.1 PARP11 TIMM9P2 GYPE CTD-2561J22.2 CRYZP1 ZFP2 ANO4 PCDHB16 LECT2 CLIC2 PGBD1 ST6GAL2 ZNF93 RP11-110I1.5 ZNF721
